Organism: Mus musculus
Source: TFLink, small- and large-scale evidence

Targets (535):
1810062G17Rik, 2410002F23Rik, 9130230L23Rik, 9930022D16Rik, Abca1, Acaa1a, Acod1, Acox3, Acp3, Acsl1, Acss2, Actb, Actr2, Actr3, Adamts4, Adgre1, Adgrg6, Adhfe1, Aebp2, Aff1, Agrn, Aimp1, Ajuba, Ak4, Aldh3b1,
Alg9, Alyref2, Amz2, Ank1, Anp32a, Aoah, Arap1, Arhgap11a, Arhgap21, Arid5b, Arl6ip5, Atf5, Atg10, Atg16l2, Atg9a, Atp5mc1, Atp6v1a, Atxn1, Atxn7l1, Bbc3, Bcl2a1a, Bcl2a1c, Bcl2a1d, Bend6, Bet1l,
Birc3, Blcap, Bnip3l, Btbd19, Bud31, C1qc, C3, C5ar2, Cactin, Cacybp, Calm1, Calm2, Calm3, Capza2, Casp4, Ccdc107, Ccdc50, Ccin, Ccl12, Ccl17, Ccl2, Ccl3, Ccl5, Ccl6, Ccni,
Ccnl1, Cd40, Cd44, Cd70, Cd74, Cd86, Cdca2, Cdk4, Cdnf, Cebpd, Cfp, Chd2, Cited2, Ckap2l, Clcn2, Clec4a1, Clec4e, Clic5, Cltc, Cnbd2, Coq7, Cox18, Coxfa4, Cpeb3, Creb1,
Creg2, Cs, Csf1r, Csf3, Ctdspl2, Ctrc, Ctsl, Cul3, Cxcl10, Cxcl2, Cyld, D16Ertd472e, Dbt, Ddx31, Ddx60, Dennd2d, Dennd4a, Denr, Dmwd, Dnaaf10, Dnaaf19, Dop1b, Dph6, Dtx4, E2f3,
Eapp, Ebi3, Efcab9, Eftud2, Ehd1, Eif1ad, Eif2s3x, Eif4enif1, Eif4g2, Elk3, Elmod2, Eml6, Enthd1, Eny2, Erbin, Etfb, Etv1, Etv6, Ext1, Ezh2, Fadd, Fam110a, Fcer1g, Fchsd2, Fli1,
Foxp3, Furin, Fyb1, Fzd7, Gabpb1, Gadd45b, Gas7, Gata3un, Gbp10, Gbp2, Gbp4, Gbp5, Gbp6, Gbp7, Gbp8, Gbp9, Gch1, Gm10715, Gm10717, Gm10719, Gm10720, Gm10722, Gm10800, Gm11168, Gm17268,
Gm20390, Gm21738, Gm43302, Gm5475, Gm5617, Gmfg, Gna13, Golga5, Gorab, Gpr19, Gpr84, Gpr85, Gramd1b, Gramd4, Grcc10, Grk3, Gsr, Gtf3c4, Gtf3c6, H3-3a, Hamp, Haus8, Hcar2, Hectd1, Herpud1,
Hgf, Hif1a, Hivep1, Hjurp, Hk1, Hmcn2, Hmg20a, Hmgcr, Hs2st1, Hspa9, Htra1, Ice1, Ier2, Ifnb1, Ifng, Ifrd1, Ift74, Igk, Igkv10-96, Igsf6, Igsf9, Ikbke, Ikzf4, Il10ra, Il12a,
Il12b, Il1b, Il1r2, Il1rn, Il2, Il21, Il23a, Il2rg, Il3ra, Il4, Il4i1, Il7r, Iqcg, Irak3, Irgq, Ist1, Itga4, Itga5, Itgb5, Itpkc, Itprip, Kat2b, Katnb1, Kcnh4, Kctd9,
Kdm5c, Kif11, Kit, Klhdc10, Klhl3, Kmt2b, Kmt2e, Kmt5b, Kmt5c, Ksr1, Ktn1, Lair1, Lamtor3, Lat2, Lcn2, Lcp1, Lemd3, Lgi4, Lhpp, Lilrb4a, Lilrb4b, Lmna, Lnpk, Lrmda, Lrr1,
Lrrc49, Lrrc63, Lrrc8c, Lrrfip2, Lyrm1, Maff, Mageb3, Malt1, Man1a, Manbal, Mccc2, Mcemp1, Mcur1, Mdfic, Med13, Mettl27, Mideas, Mnt, Mpc1, Mrpl11, Mrpl17, Mrpl52, Mrtfa, Mt2, Mtmr14,
Myc, Myef2, Myo1c, Naa50, Nab2, Nadk, Nanos2, Napsa, Ndufs7, Nek8, Neurl3, Nfe2l1, Nfkb1, Nfkb2, Nfkbia, Nfkbib, Nfkbiz, Ngb, Nhlrc3, Niban3, Nktr, Nlrp3, Nme1, Nod2, Nos2,
Nr1d1, Nrg4, Nsun2, Nub1, Nudt9, Nuggc, Oas3, Oasl1, Ogfr, Oip5, Olr1, Opa3, Orai2, Osgin1, Oxsm, Pak1ip1, Pan2, Pan3, Parp3, Pcbp1, Pcdh7, Pdap1, Pdxk, Pdzd9, Pdzk1ip1,
Peak1, Pgghg, Phf14, Pigv, Pik3r5, Plcxd2, Plekha4, Plekhg2, Plpp1, Plscr1, Pno1, Polr2h, Ppm1a, Ppm1h, Ppp2r2d, Ppp4r2, Prdx6, Prex1, Proser1, Psmd9, Psme3, Ptch1, Ptges, Ptgs2, Pthlh,
Ptp4a1, Ptpn3, Pwp1, Rab11fip1, Rab5if, Rabggtb, Ralgds, Rapgef2, Rarg, Rbbp5, Rbm43, Rbm47, Rc3h1, Rcbtb2, Rela, Relb, Relt, Retreg1, Rexo1, Ric8a, Rigi, Rnf213, Rnf38, Rorc, Rpl35a,
Rpl7, Rps6kc1, Rrp9, Rsad1, S100a4, Saa3, Sbf2, Sdc4, Sec23b, Selenof, Sema4a, Sema4d, Sephs2, Septin9, Serpina3f, Serpinb2, Sh3bp5l, Sirt2, Sirt6, Slc15a3, Slc29a1, Slc2a3, Slc2a6, Slc30a6, Slc35b1,
Slc37a3, Slc39a4, Slc68a1, Slc7a11, Slfn2, Slpi, Smarca5, Smarcc2, Smg7, Smim10l1, Smim30, Smpd3, Smpdl3b, Snf8, Snx10, Sod2, Spa17, Spaca6, Spag9, Sphk1, Sppl2a, Spred1, Sptan1, Srd5a1, Srsf5,
Srsf7, St13, St3gal3, St7, Stat5a, Stk10, Stk40, Stx11, Supv3l1, Synpo, Tal1, Tank, Tarm1, Tbc1d13, Tbc1d4, Tbck, Tcf4, Tex48, Tfeb, Tgif1, Thbs1, Ticam2, Tm2d1, Tm9sf1, Tm9sf4,
Tmbim4, Tmem192, Tmem39a, Tmem63b, Tmem9b, Tnf, Tnfaip2, Tnfaip3, Tnfaip8, Tnfsf13, Tnfsf4, Tnfsf9, Tnip1, Tnip3, Tob2, Tpbg, Traf1, Trappc3, Treml4, Trex1, Trgc1, Trim13, Trim56, Trp53, Trps1,
Tsacc, Ttc19, Ttc39d, Tti2, Tubgcp4, Txlnb, Ube2e1, Ube2j2, Ube2m, Ubl7, Uqcrc2, Usf1, Utp3, Vcan, Vps28, Wrap53, Wsb2, Wt1, Xpnpep3, Zbtb18, Zbtb21, Zc3h12a, Zc3h7a, Zc3hav1, Zdhhc21,
Zfp180, Zfp335, Zfp429, Zfp740, Zfp800, Zfp811, Zfp91, Zkscan5, Zranb2, Zscan29

Transcription factor: Rel (Rel proto-oncogene, NFKB subunit)
